Organism: Mus musculus
Source: Alliance of Genome Resources curated wild-type expression
Aspect: anatomical structure

Genes expressed here (4):
- Ephb1 (Eph receptor B1): (TS21, immunohistochemistry) PMID:23649798
- Des (desmin): (TS21, immunohistochemistry) PMID:12834865
- Pecam1 (platelet/endothelial cell adhesion molecule 1): (TS21, immunohistochemistry) PMID:23649798
- Kdr (kinase insert domain protein receptor): (TS22, knock-in reporter) PMID:12834865

Structure: perineural vascular plexus
Identifier: EMAPA:35678
Parent terms: is a vascular plexus
